Organism: Candida albicans SC5314
Source: Gene Ontology annotations
Aspect: cellular component
Evidence codes: IBA biological aspect of ancestor; IDA direct assay; IMP mutant phenotype; ISS sequence or structural similarity

Genes annotated directly (4):
- EST1 (Est1p): part of, IMP PMID:12477797; IDA PMID:17545315; ISS PMID:12477797
- CAALFM_C401020CA (uncharacterized protein): part of, IBA
- EST3: part of, IMP PMID:12477797; IMP PMID:19172753; IDA PMID:17545315; ISS PMID:12477797
- TERT (Tertp): part of, IDA PMID:17545315

Further genes annotated to more specific terms (1):
- CR_05370W_A

GO term: telomerase holoenzyme complex
Telomerase is a ribonucleoprotein enzyme complex, with a minimal catalytic core composed of a catalytic reverse transcriptase subunit and an RNA subunit that provides the template for telomeric DNA addition. In vivo, the holoenzyme complex often contains additional subunits.
Identifier: GO:0005697
Parent terms: is a nuclear protein-containing complex; is a catalytic complex; is a ribonucleoprotein complex
Child terms with annotated genes: telomerase catalytic core complex (2)
